Organism: Homo sapiens
Source: DisGeNET, all sources
Class: Mental or Behavioral Dysfunction

Score below 0.1, mostly text-mined (7):
- LEP (leptin)
- CRP (C-reactive protein)
- IL6 (interleukin 6)
- MAOA (monoamine oxidase A)
- SLC6A4 (solute carrier family 6 member 4)
- MCHR2 (melanin concentrating hormone receptor 2)
- MCHR2-AS1 (MCHR2 antisense RNA 1)

Disease: Atypical depressive disorder
UMLS: C0154437
